Gene list: ventricular myocardium
Species: Danio rerio
Database: FishEnrichr library Phenotype GeneRIF Predicted zscore
Set type: genes predicted for the term from their co-expression with genes already linked to it

Genes (88):
actc2, akt2, alcama, amotl2a, angptl2b, bmp10, cav1, cdh2, cdh5, cdon, cemip2, cmlc1, col18a1a, dtnba, dusp6, ednraa, efnb2b, ephb4a, fbn3, fgf3, fgfrl1a, flncb, foxc1a, foxc1b, frem1b,
gas6, gata4, gata5, gata6, gpib, heg1, hmcn2, hspb11, hspb7, igf2bp1, itga5, jam3b, kank2, kcnh6a, kdr, krt8, lama5, lamb1a, lfng, lrrc39, macf1a, mcamb, mef2ca, meis1b, msna,
msrb3, mustn1b, myh10, mylk3, myo18ab, myo1cb, myo1ea, naca, net1, notch1b, nppa, nppb, plod1a, popdc2, ppp2r3a, qkia, rbm24a, rnf207b, rock2a, sec31a, slit3, smad1, smo, tbx20, tfap2a,
tgfb2, tgfb3, tmem88a, tnnt2a, trim63a, trpv4, unc45b, vclb, vgll4b, wnt5b, yap1, ybx1, zeb1b
